GO term: phosphatidylinositol deacylase activity
Species: Candida tropicalis MYA-3404
Database: Gene Ontology annotations
Description: Catalysis of the reaction: 1-phosphatidyl-1D-myo-inositol + H2O = 1-acyl-sn-glycero-3-phospho-D-myo-inositol + a carboxylate + H+.
Identifier: GO:0050185
Parent terms: is a carboxylic ester hydrolase activity
Aspect: molecular function
Evidence codes: IEA electronic annotation

Genes annotated directly (1):
- CTRG_04738 (uncharacterized protein): enables, IEA
